# PMC2964046__F1

Organism: Homo sapiens
Source: Harmonizome dataset PFOCR Pathway Figure Associations 2024
Set type: pathway
Association: protein-pathway associations extracted from figures in published literature
Measurement: association by literature curation

Currently-known relationships among genes analyzed based on manually curated examination of the published literature within the Ingenuity Pathway Analysis® Knowledge Base (Pathway Figure Optical Character Recognition, )

Genes (49):
GPX1, TGFB1, LALBA, S100A10, FADS1, MUC1, CD36, FASN, LYZ, ACSL1, LTF, PPARG, F2R, PIGT, CSNK2A2, SCD, THRSP, INSIG1, MTOR, AKT1, DGAT2, IGFBP5, SOD2, FABP3, MYC,
CAPNS1, MMP2, XDH, CSN2, CSN3, DGAT1, C3, PLIN2, BTN1A1, IGFBP3, HP, SCAP, EEF1A1, TNF, ACLY, SREBF2, JAG1, CTSC, SLC2A1, SAT1, ACACA, ABCG2, TGFBR1, FSTL3

Study: PMC2964046
Link: https://pfocr.wikipathways.org/figures/PMC2964046__F1.html
